# SYNDIG1

Organism: Homo sapiens
Source: miEAA, NPInter mature

microRNAs (7):
hsa-miR-92a-1-5p, hsa-miR-367-3p, hsa-miR-137-3p, hsa-miR-363-3p, hsa-miR-32-3p, hsa-miR-25-3p, hsa-miR-92b-3p
